Disease: autosomal dominant nonsyndromic deafness 44
Species: Danio rerio
Database: Alliance of Genome Resources disease annotations
Description: An autosomal dominant nonsyndromic deafness that is characterized postlingual onset with low to mild frequency progressive hearing loss and has material basis in mutation in the CCDC50 gene on chromosome 3q28.
Identifier: DOID:0110569
Synonyms: autosomal dominant deafness 44; AUTOSOMAL DOMINANT NONSYNDROMIC HEARING LOSS 44; CCDC50-RELATED CONDITION; DFNA44
Parent terms: is a autosomal dominant nonsyndromic deafness
Evidence codes: IEA electronic annotation

Associated genes (2):
- ccdc50b (coiled-coil domain containing 50b): implicated via orthology, IEA based on CCDC50 (Hsa)
- ccdc50a (coiled-coil domain containing 50a): implicated via orthology, IEA based on CCDC50 (Hsa)
